# NEK4

Organism: Homo sapiens
Source: Harmonizome dataset Kinase Library Serine Threonine Kinome Atlas
Set type: kinase
Association: substrate-kinase associations from high-thorughput phosphoproteomics data
Measurement: protein phosphorylation by PSPA

NIMA-related kinase 4.  (NCBI Entrez Gene Database, 6787)

Genes (100):
HAUS8, INPPL1, NPM1, EGFR, NR3C1, ARAP3, DNM1L, EIF2AK2, SHC1, CAPN13, ARF3, CYP2E1, EPS8L1, KIAA1671, CCDC85C, LRCH2, VDR, LIX1L, UTP15, MAP7D1, PDLIM5, C11orf52, PKP3, TIRAP, ARF1,
HCN1, MYH2, MYH1, CTDSPL2, DIP2A, DIP2B, DIP2C, PARVB, PARVA, GIPC1, GIPC3, KCNQ4, VDAC2, VDAC3, MYH13, ADAR, CDKN2A, CEP135, CHEK2, SOCS6, FRK, PACSIN2, FRMD4B, PELI2, NFIC,
LPAR1, BAIAP2L1, STK38L, RACK1, DAPK3, SYNM, NUP93, NOP2, ATP5F1A, LMNB2, NHERF1, CASP8AP2, DENND1B, RICTOR, FHOD1, MAP1A, GSDME, ADAM10, ADCY2, CYFIP1, NHSL3, AGMO, CYTH3, DOCK5, KIF4A,
ARPC4, ARPC4-TTLL3, SBF1, CAMSAP2, TBC1D5, SLC44A2, ASPSCR1, FSCN1, ATF2, PLPP2, HASPIN, MYO10, RAPH1, CLCN7, JPH1, UTP25, LIMK2, DLG1, CASR, PPP1R12C, BRAF, DMWD, SLC49A4, TP53, TRPV6
